WikiPathways Pathways
Organism: Homo sapiens
Source: Harmonizome

CES5A, ESD, LIPA, PON1, PON2, PON3 (Phase I biontransformations, non P450(Mus musculus))
FMO1, FMO2, FMO3, FMO4, FMO5 (Catalytic cycle of mammalian FMOs(Homo sapiens))
ALDH2, COMT, MAOA, SLC22A2, SLC6A3 (Neurotransmitter Clearance In The Synaptic Cleft(Homo sapiens))
MRE11, NHEJ1, RAD50, XRCC4, XRCC5, XRCC6 (Non-homologous end joining(Homo sapiens))
ACAT1, BDH1, HMGCL, HMGCS2, OXCT1 (Synthesis and Degradation of Ketone Bodies(Mus musculus))
ACSS2, GLYAT, GLYATL1, GLYATL2, LOC100287413 (Amino acid conjugation of benzoic acid(Homo sapiens))
EGFR, JAK1, MAPK1, MAPK3, STAT3 (TCA Cycle Nutrient Utilization and Invasiveness of Ovarian Cancer(Homo sapiens))
ACLY, AKT1 (Butyrate-induced histone acetylation(Homo sapiens))
ATP4A, CCKBR, CHRM1, GAST, HRH2 (Secretion of Hydrochloric Acid in Parietal Cells(Homo sapiens))
CACNA1C, CACNA1G, CHRNA3, CHRNB4 (Nicotine Activity on Chromaffin Cells(Homo sapiens))
ACAT1, BDH1, HMGCL, HMGCS2, OXCT1 (Synthesis and Degradation of Ketone Bodies(Homo sapiens))
ACSS2, GLYAT (Amino acid conjugation of benzoic acid(Mus musculus))
MTHFR, SHMT1, SHMT2 (Glycine Metabolism(Homo sapiens))
